WAY-383399
Homo sapiens, Probes & Drugs

Targets (7):
- ALDH1A1 (aldehyde dehydrogenase 1 family member A1): biochemical pActivity 4.95
- AMPC: biochemical pActivity 5.1
- DNAB: biochemical pActivity 4.96
- FBXO3 (F-box protein 3): biochemical pActivity 5.35
- FTL (ferritin light chain): biochemical pActivity 4.5
- MAPT (microtubule associated protein tau): biochemical pActivity 4.68
- RAD51 (RAD51 recombinase): biochemical pActivity 5.64
